microRNA set: GO0001522 pseudouridine synthesis
Species: Mus musculus
Database: miEAA, miRWalk GO mature

microRNAs (2):
mmu-miR-124-3p, mmu-miR-425-5p
